Organism: Dictyostelium discoideum
Source: Gene Ontology annotations
Aspect: biological process
Evidence codes: IBA biological aspect of ancestor; IDA direct assay

Genes annotated directly (1):
- DDB_G0272861 (hypothetical protein): involved in, IDA PMID:20940261; IBA

Further genes annotated to more specific terms (118):
gefA, DDB_G0290593, svkA, gapA, pirA, twfA, racD, acpA, DDB_G0272811, DDB_G0295683, DDB_G0268038, DDB_G0286681, ctxB, racO, DDB_G0286003, paxB, DDB_G0285081, sevA, grlL, gacG, rapgap1, DDB_G0270134, DDB_G0288569, rac1A, qkgA-2,
corA, racA, DDB_G0282263, vilA, ctxA, DDB_G0291009, racH, DDB_G0288147, cnrN, racE, DG1112, nfaA, hspc300, mhcA, nhe1, forH, DDB_G0276117, abpE-1, DDB_G0276221, carmil, gnrA, forG, DDB_G0278629, vilB, lst8,
dagA, DDB_G0271812, gpbA, racC, gnrC, racJ, racB, racP, racN, DDB_G0283837, nat5, rapgapB, DDB_G0277615, DDB_G0291263, ngap, DDB_G0293920, gemA, qkgA-1, wasA, rac1C, fam49, racM, rac1B, lrrA, racG,
vilD, vilC, DDB_G0283827, napA, racF1, dlpA, gskA, proA, DDB_G0288977, pldB, racI, racF2, gacW, DDB_G0276791, piaA, arcE, scrA, sodC, acpB, proC, DDB_G0287875, DDB_G0288529, tsuA, proB, corB,
docA, racQ, xacA, DDB_G0270132, gxcM, pdeD, gnrB, abpE-2, rapA, cpnA, gefQ, coaA, elmoA, gmfA, glkA, hd, racL, rasB

GO term: regulation of actin filament-based process
Any process that modulates the frequency, rate or extent of any cellular process that depends upon or alters the actin cytoskeleton.
Identifier: GO:0032970
Parent terms: is a regulation of cellular process
Regulates: regulates actin filament-based process
Child terms with annotated genes: regulation of actin cytoskeleton organization (118)
